Set: Myeloid Hyperplasia MP:0010373
Species: Mus musculus
Database: Enrichr library MGI Mammalian Phenotype Level 4 2024
Set type: genes associated with a phenotype
Resource: http://www.informatics.jax.org/

Genes (33):
Prkdc, Tcim, Flt3, Id1, Tet2, Slc29a3, Adam17, Ppm1d, MIR146A, Kmt2a, Ikzf1, Nfkb1, Npm1, Sh2b3, Runx1, Dcc, Relb, Ptpn11, Cxcr2, Chrnb2, Tnfaip3, Itgb2, Tinf2, Cbfb, Hmga1,
Cbl, Lyn, Scmh1, Lcn2, Fbxo4, Bach2, Hprt1, Asxl1
